nephronophthisis-like nephropathy 1
Homo sapiens, GenCC gene-disease validity submissions

Identifier: MONDO:0013163

Genes (1):
- XPNPEP3 (X-prolyl aminopeptidase 3): moderate (autosomal recessive, Ambry Genetics); definitive (autosomal recessive, ClinGen) PMID:20179356 PMID:32660933; strong (autosomal recessive, Labcorp Genetics (formerly Invitae)) PMID:20179356; limited (autosomal recessive, G2P) PMID:20179356; 1 more
